Organism: Homo sapiens
Source: miEAA, miRWalk GO mature

microRNAs (19):
hsa-let-7b-5p, hsa-let-7d-5p, hsa-miR-10a-5p, hsa-miR-10b-5p, hsa-miR-125a-5p, hsa-miR-155-5p, hsa-miR-16-5p, hsa-miR-186-5p, hsa-miR-191-5p, hsa-miR-1914-5p, hsa-miR-20a-5p, hsa-miR-21-5p, hsa-miR-214-3p, hsa-miR-30c-5p, hsa-miR-335-5p, hsa-miR-615-3p, hsa-miR-7-5p, hsa-miR-877-3p, hsa-miR-98-5p

microRNA set: GO0030675 rac gtpase activator activity
